Organism: Homo sapiens
Source: Gene Ontology annotations
Aspect: molecular function
Evidence codes: IDA direct assay

Genes annotated directly (1):
- HAT1: enables, IDA PMID:34961760

GO term: histone methacryltransferase activity
Catalysis of the reaction: 2-methylpropenoyl-CoA + L-lysyl-[protein] = N6-methacrylyl-L-lysyl-[protein] + CoA + H+. Methacryl-CoA is a synonym of 2-methylpropenoyl-CoA.
Identifier: GO:0140218
Synonyms: histone 2-methylpropenoyl transferase activity
Parent terms: is a histone modifying activity
